cell leading edge (GO:0031252)
Homo sapiens, miEAA, GO Annotations indirect mature

microRNAs (762):
hsa-let-7b-5p, hsa-miR-6507-5p, hsa-miR-617, hsa-miR-1237-3p, hsa-miR-95-5p, hsa-miR-7843-5p, hsa-miR-580-5p, hsa-miR-2116-5p, hsa-miR-181d-5p, hsa-miR-7159-5p, hsa-miR-6508-5p, hsa-miR-6747-3p, hsa-miR-4307, hsa-miR-107, hsa-miR-20a-5p, hsa-miR-6728-5p, hsa-miR-3681-3p, hsa-miR-516a-3p, hsa-miR-889-3p, hsa-miR-296-5p, hsa-miR-1297, hsa-miR-33a-5p, hsa-miR-766-3p, hsa-miR-612, hsa-miR-548a-3p,
hsa-miR-9-3p, hsa-miR-186-5p, hsa-miR-129-5p, hsa-miR-3119, hsa-miR-5585-5p, hsa-miR-101-3p, hsa-miR-3650, hsa-miR-6131, hsa-miR-4531, hsa-miR-145-3p, hsa-miR-494-5p, hsa-miR-5692a, hsa-miR-3671, hsa-miR-4694-3p, hsa-miR-140-5p, hsa-miR-15a-5p, hsa-miR-128-3p, hsa-miR-6818-5p, hsa-miR-616-3p, hsa-miR-1976, hsa-miR-532-3p, hsa-miR-4789-5p, hsa-miR-516a-5p, hsa-miR-497-5p, hsa-miR-7-1-3p,
hsa-miR-338-5p, hsa-miR-5008-5p, hsa-miR-10a-5p, hsa-miR-298, hsa-miR-6793-3p, hsa-miR-4726-5p, hsa-miR-548t-5p, hsa-miR-6758-5p, hsa-miR-5100, hsa-miR-155-5p, hsa-miR-6833-5p, hsa-miR-423-3p, hsa-miR-6508-3p, hsa-miR-4267, hsa-miR-30b-5p, hsa-miR-4777-5p, hsa-miR-4460, hsa-miR-503-5p, hsa-miR-3663-5p, hsa-miR-1305, hsa-miR-6510-5p, hsa-miR-526b-3p, hsa-miR-331-5p, hsa-miR-1-3p, hsa-miR-410-3p,
hsa-miR-6884-5p, hsa-miR-4262, hsa-miR-4496, hsa-miR-3679-3p, hsa-miR-518a-5p, hsa-miR-19b-3p, hsa-miR-4516, hsa-miR-576-3p, hsa-miR-627-3p, hsa-miR-130b-3p, hsa-miR-4709-3p, hsa-miR-4689, hsa-miR-4735-3p, hsa-miR-548t-3p, hsa-miR-200c-3p, hsa-miR-631, hsa-miR-675-5p, hsa-miR-5089-5p, hsa-miR-497-3p, hsa-miR-130a-3p, hsa-miR-378g, hsa-miR-7162-5p, hsa-miR-4320, hsa-miR-20b-5p, hsa-miR-519b-5p,
hsa-miR-432-5p, hsa-miR-5589-5p, hsa-miR-4507, hsa-miR-372-5p, hsa-miR-376a-5p, hsa-miR-3175, hsa-miR-342-3p, hsa-miR-7844-5p, hsa-miR-370-3p, hsa-miR-15b-5p, hsa-miR-6073, hsa-miR-367-3p, hsa-miR-1256, hsa-miR-3173-3p, hsa-miR-4266, hsa-miR-4473, hsa-miR-4284, hsa-miR-6744-3p, hsa-miR-4786-5p, hsa-miR-5588-5p, hsa-miR-33b-5p, hsa-miR-6776-3p, hsa-miR-26b-5p, hsa-miR-3684, hsa-miR-141-5p,
hsa-miR-6847-5p, hsa-miR-4305, hsa-miR-548am-3p, hsa-miR-628-3p, hsa-miR-597-5p, hsa-miR-4695-5p, hsa-miR-31-5p, hsa-miR-382-3p, hsa-miR-4304, hsa-miR-3678-3p, hsa-miR-30b-3p, hsa-miR-4301, hsa-miR-5047, hsa-miR-4698, hsa-miR-3689a-3p, hsa-miR-518e-5p, hsa-miR-494-3p, hsa-miR-4999-3p, hsa-miR-4746-3p, hsa-miR-6808-5p, hsa-miR-4434, hsa-miR-181a-5p, hsa-miR-371b-5p, hsa-miR-6759-3p, hsa-miR-6844,
hsa-miR-4512, hsa-miR-483-3p, hsa-miR-106b-3p, hsa-miR-27a-3p, hsa-miR-452-3p, hsa-miR-203a-3p, hsa-miR-1301-3p, hsa-miR-302b-3p, hsa-miR-6743-5p, hsa-miR-6727-3p, hsa-miR-486-3p, hsa-miR-6810-5p, hsa-miR-6842-5p, hsa-miR-1537-5p, hsa-miR-99a-5p, hsa-miR-4317, hsa-miR-525-5p, hsa-miR-150-5p, hsa-miR-6862-3p, hsa-miR-6867-3p, hsa-miR-4714-5p, hsa-miR-4756-5p, hsa-miR-6732-3p, hsa-miR-223-3p, hsa-miR-433-5p,
hsa-miR-377-3p, hsa-miR-130b-5p, hsa-miR-4469, hsa-miR-335-5p, hsa-miR-22-5p, hsa-miR-3130-3p, hsa-miR-4682, hsa-miR-4653-5p, hsa-miR-5010-3p, hsa-miR-4707-3p, hsa-miR-4799-3p, hsa-miR-4425, hsa-miR-6873-5p, hsa-miR-3605-5p, hsa-miR-759, hsa-miR-3667-3p, hsa-miR-8066, hsa-miR-6734-3p, hsa-miR-1282, hsa-miR-9-5p, hsa-miR-4640-5p, hsa-miR-1321, hsa-miR-372-3p, hsa-miR-2117, hsa-miR-214-3p,
hsa-miR-30d-5p, hsa-miR-1193, hsa-miR-371a-5p, hsa-miR-512-3p, hsa-miR-4515, hsa-miR-6779-5p, hsa-miR-548m, hsa-miR-6802-3p, hsa-miR-744-5p, hsa-miR-6773-3p, hsa-miR-523-5p, hsa-miR-4433a-3p, hsa-miR-373-5p, hsa-miR-3182, hsa-miR-6893-5p, hsa-miR-324-3p, hsa-miR-6753-3p, hsa-miR-21-5p, hsa-miR-4632-5p, hsa-miR-5011-5p, hsa-miR-181c-5p, hsa-miR-646, hsa-miR-6788-5p, hsa-miR-224-5p, hsa-miR-148b-3p,
hsa-miR-6511b-3p, hsa-miR-376a-3p, hsa-miR-2681-5p, hsa-miR-548ar-3p, hsa-miR-6832-3p, hsa-miR-6778-3p, hsa-miR-4740-3p, hsa-let-7e-5p, hsa-miR-27b-3p, hsa-miR-6083, hsa-miR-4524a-3p, hsa-miR-4311, hsa-miR-942-5p, hsa-miR-505-5p, hsa-miR-888-3p, hsa-miR-340-5p, hsa-miR-1295b-3p, hsa-miR-548d-3p, hsa-miR-548az-3p, hsa-miR-548at-5p, hsa-miR-3617-5p, hsa-miR-204-5p, hsa-miR-4273, hsa-miR-17-3p, hsa-miR-6784-3p,
hsa-miR-548ax, hsa-miR-221-5p, hsa-miR-7113-3p, hsa-miR-875-3p, hsa-miR-199b-5p, hsa-miR-522-3p, hsa-miR-212-3p, hsa-miR-15b-3p, hsa-miR-4755-3p, hsa-miR-6763-5p, hsa-miR-6868-3p, hsa-miR-8063, hsa-miR-4330, hsa-let-7f-5p, hsa-miR-6883-5p, hsa-miR-548aa, hsa-miR-92a-2-5p, hsa-miR-539-3p, hsa-miR-4742-3p, hsa-miR-2355-5p, hsa-miR-589-3p, hsa-miR-4477a, hsa-miR-548ah-5p, hsa-miR-18b-5p, hsa-miR-421,
hsa-miR-5680, hsa-miR-548aw, hsa-miR-93-3p, hsa-miR-4295, hsa-miR-6077, hsa-miR-6731-3p, hsa-miR-7977, hsa-miR-761, hsa-miR-527, hsa-miR-548aj-3p, hsa-miR-6845-3p, hsa-miR-1278, hsa-miR-190a-3p, hsa-miR-6506-5p, hsa-miR-4652-5p, hsa-miR-630, hsa-miR-3662, hsa-miR-1227-3p, hsa-miR-6133, hsa-miR-7157-5p, hsa-miR-4257, hsa-miR-4668-5p, hsa-miR-4436b-3p, hsa-miR-301a-3p, hsa-miR-302d-3p,
hsa-miR-3124-3p, hsa-miR-760, hsa-miR-324-5p, hsa-miR-4517, hsa-miR-3622a-5p, hsa-miR-3190-3p, hsa-miR-3978, hsa-miR-26a-5p, hsa-miR-671-5p, hsa-miR-4272, hsa-miR-876-3p, hsa-miR-6513-3p, hsa-miR-3920, hsa-miR-8077, hsa-miR-5196-5p, hsa-miR-4261, hsa-miR-143-3p, hsa-miR-92b-3p, hsa-miR-3122, hsa-miR-615-3p, hsa-miR-586, hsa-miR-3163, hsa-miR-127-5p, hsa-miR-5087, hsa-miR-146a-3p,
hsa-miR-363-3p, hsa-miR-4739, hsa-miR-197-3p, hsa-miR-4747-5p, hsa-miR-6752-5p, hsa-miR-6735-5p, hsa-miR-362-3p, hsa-miR-520h, hsa-miR-6849-3p, hsa-miR-548j-3p, hsa-miR-93-5p, hsa-miR-6504-3p, hsa-miR-424-5p, hsa-miR-6124, hsa-miR-6777-3p, hsa-miR-454-3p, hsa-miR-1972, hsa-miR-1304-5p, hsa-miR-5189-5p, hsa-miR-345-5p, hsa-miR-3679-5p, hsa-miR-514a-5p, hsa-miR-7154-3p, hsa-miR-3156-3p, hsa-miR-6813-3p,
hsa-miR-4704-5p, hsa-miR-1277-5p, hsa-miR-548aq-3p, hsa-miR-3973, hsa-miR-4252, hsa-miR-148a-3p, hsa-miR-216b-5p, hsa-miR-519d-3p, hsa-miR-8070, hsa-miR-4259, hsa-miR-520d-3p, hsa-miR-100-5p, hsa-miR-520e-3p, hsa-miR-301b-3p, hsa-miR-516b-3p, hsa-miR-6835-3p, hsa-miR-4491, hsa-miR-665, hsa-miR-4282, hsa-miR-4453, hsa-miR-3666, hsa-miR-6891-5p, hsa-miR-6778-5p, hsa-miR-124-3p, hsa-miR-3689b-3p,
hsa-miR-2113, hsa-miR-616-5p, hsa-miR-1913, hsa-miR-198, hsa-miR-888-5p, hsa-miR-125b-5p, hsa-miR-1295a, hsa-miR-3117-3p, hsa-miR-126-3p, hsa-miR-1306-5p, hsa-miR-6509-3p, hsa-miR-9500, hsa-miR-429, hsa-miR-548c-3p, hsa-miR-199a-5p, hsa-miR-1296-3p, hsa-miR-6718-5p, hsa-miR-139-5p, hsa-miR-378a-5p, hsa-miR-6838-5p, hsa-miR-6878-3p, hsa-miR-553, hsa-miR-548p, hsa-miR-500a-5p, hsa-miR-136-5p,
hsa-miR-326, hsa-miR-124-5p, hsa-miR-215-5p, hsa-miR-3191-5p, hsa-miR-296-3p, hsa-miR-106b-5p, hsa-miR-3913-5p, hsa-miR-224-3p, hsa-miR-320b, hsa-miR-19a-3p, hsa-miR-92a-3p, hsa-miR-7-5p, hsa-miR-543, hsa-miR-17-5p, hsa-miR-6829-3p, hsa-miR-1250-3p, hsa-miR-302c-3p, hsa-miR-98-5p, hsa-miR-4649-3p, hsa-miR-6130, hsa-miR-6839-3p, hsa-miR-6804-3p, hsa-miR-5704, hsa-miR-603, hsa-miR-4802-3p,
hsa-miR-4510, hsa-miR-3191-3p, hsa-miR-4688, hsa-miR-146a-5p, hsa-miR-3150a-3p, hsa-miR-3927-5p, hsa-miR-887-5p, hsa-miR-4255, hsa-miR-7853-5p, hsa-miR-663a, hsa-miR-4718, hsa-miR-505-3p, hsa-miR-339-5p, hsa-miR-6771-3p, hsa-miR-519c-5p, hsa-miR-210-3p, hsa-miR-4745-5p, hsa-miR-484, hsa-miR-6866-3p, hsa-miR-212-5p, hsa-miR-216b-3p, hsa-miR-3688-3p, hsa-miR-4738-3p, hsa-miR-320c, hsa-miR-3616-3p,
hsa-miR-7110-5p, hsa-miR-1911-5p, hsa-miR-2115-5p, hsa-miR-1276, hsa-miR-921, hsa-miR-4720-5p, hsa-miR-7106-5p, hsa-miR-301a-5p, hsa-miR-641, hsa-miR-548an, hsa-miR-520c-5p, hsa-miR-624-5p, hsa-miR-6821-5p, hsa-miR-4671-3p, hsa-miR-758-3p, hsa-miR-561-3p, hsa-miR-222-3p, hsa-miR-548ao-5p, hsa-miR-4659a-3p, hsa-miR-491-5p, hsa-miR-500a-3p, hsa-miR-6722-3p, hsa-miR-6797-5p, hsa-miR-5579-5p, hsa-miR-133b,
hsa-miR-18a-3p, hsa-miR-32-5p, hsa-miR-10b-5p, hsa-miR-4465, hsa-miR-30c-1-3p, hsa-miR-485-5p, hsa-miR-3609, hsa-miR-3619-5p, hsa-miR-4705, hsa-miR-1273h-5p, hsa-miR-1228-5p, hsa-miR-520a-3p, hsa-miR-522-5p, hsa-miR-518f-5p, hsa-miR-1294, hsa-miR-216a-3p, hsa-miR-6873-3p, hsa-miR-4731-5p, hsa-miR-7-2-3p, hsa-miR-450a-1-3p, hsa-miR-202-5p, hsa-miR-6882-3p, hsa-miR-6883-3p, hsa-miR-4661-3p, hsa-miR-320a-3p,
hsa-miR-302d-5p, hsa-miR-485-3p, hsa-miR-4429, hsa-miR-8067, hsa-miR-877-3p, hsa-miR-302a-3p, hsa-miR-625-3p, hsa-miR-30a-5p, hsa-miR-4325, hsa-miR-4776-3p, hsa-miR-885-5p, hsa-miR-149-5p, hsa-miR-153-3p, hsa-miR-330-5p, hsa-miR-6879-5p, hsa-miR-8068, hsa-miR-320e, hsa-miR-4717-5p, hsa-miR-4766-5p, hsa-miR-4722-3p, hsa-miR-548z, hsa-miR-25-3p, hsa-miR-15a-3p, hsa-miR-186-3p, hsa-miR-4287,
hsa-miR-6875-3p, hsa-miR-8088, hsa-miR-6749-3p, hsa-miR-105-5p, hsa-miR-4722-5p, hsa-miR-6509-5p, hsa-miR-6129, hsa-miR-6074, hsa-miR-622, hsa-miR-3136-3p, hsa-miR-193b-3p, hsa-miR-337-3p, hsa-let-7a-5p, hsa-miR-4466, hsa-miR-188-5p, hsa-miR-6801-3p, hsa-miR-4538, hsa-miR-30c-5p, hsa-miR-619-5p, hsa-miR-7848-3p, hsa-miR-4427, hsa-miR-940, hsa-miR-4308, hsa-miR-29c-3p, hsa-miR-548av-3p,
hsa-miR-4445-5p, hsa-miR-769-3p, hsa-miR-18a-5p, hsa-miR-3910, hsa-miR-106a-5p, hsa-miR-1233-5p, hsa-miR-3664-5p, hsa-miR-1257, hsa-miR-211-5p, hsa-miR-5187-5p, hsa-miR-548l, hsa-miR-4478, hsa-miR-6871-5p, hsa-miR-4486, hsa-miR-764, hsa-miR-1468-3p, hsa-miR-6513-5p, hsa-miR-4524b-5p, hsa-miR-200b-3p, hsa-miR-338-3p, hsa-miR-4537, hsa-miR-26a-2-3p, hsa-miR-624-3p, hsa-miR-939-5p, hsa-miR-526a-5p,
hsa-miR-30c-2-3p, hsa-miR-3942-3p, hsa-miR-4659b-3p, hsa-miR-4422, hsa-miR-3921, hsa-miR-4715-3p, hsa-let-7c-5p, hsa-miR-152-3p, hsa-miR-4797-5p, hsa-miR-1229-3p, hsa-miR-215-3p, hsa-miR-7107-3p, hsa-miR-3064-3p, hsa-miR-651-5p, hsa-miR-4279, hsa-miR-192-5p, hsa-miR-548ah-3p, hsa-miR-3187-5p, hsa-miR-6715a-3p, hsa-miR-1285-3p, hsa-miR-26a-1-3p, hsa-miR-6499-3p, hsa-miR-3606-5p, hsa-miR-5193, hsa-miR-596,
hsa-miR-653-3p, hsa-miR-7155-3p, hsa-miR-490-3p, hsa-miR-8485, hsa-miR-513b-3p, hsa-miR-3919, hsa-miR-567, hsa-miR-195-5p, hsa-miR-6799-5p, hsa-miR-8073, hsa-miR-548h-3p, hsa-miR-5703, hsa-miR-29a-5p, hsa-miR-423-5p, hsa-miR-3065-3p, hsa-miR-7156-5p, hsa-miR-6858-5p, hsa-miR-30e-5p, hsa-miR-6505-3p, hsa-miR-2861, hsa-miR-22-3p, hsa-miR-4685-3p, hsa-miR-103a-3p, hsa-miR-3529-3p, hsa-miR-4428,
hsa-miR-5582-5p, hsa-miR-181b-5p, hsa-miR-5187-3p, hsa-miR-34c-5p, hsa-miR-3065-5p, hsa-miR-3689c, hsa-miR-376b-3p, hsa-miR-551b-5p, hsa-miR-4662a-5p, hsa-miR-890, hsa-miR-587, hsa-miR-203b-5p, hsa-miR-607, hsa-miR-4423-3p, hsa-miR-548ac, hsa-miR-3661, hsa-miR-4314, hsa-miR-1224-3p, hsa-miR-4436b-5p, hsa-miR-4757-5p, hsa-miR-6825-5p, hsa-miR-6856-5p, hsa-miR-375-3p, hsa-miR-299-3p, hsa-miR-4524a-5p,
hsa-miR-4293, hsa-miR-3941, hsa-miR-4728-5p, hsa-miR-4693-3p, hsa-miR-302e, hsa-miR-4664-5p, hsa-miR-4768-3p, hsa-miR-373-3p, hsa-miR-6791-3p, hsa-miR-5188, hsa-miR-370-5p, hsa-miR-548ae-3p, hsa-miR-1224-5p, hsa-miR-449c-3p, hsa-miR-16-5p, hsa-miR-7160-5p, hsa-miR-4753-3p, hsa-miR-5582-3p, hsa-miR-1909-3p, hsa-miR-518d-5p, hsa-miR-6867-5p, hsa-miR-1296-5p, hsa-miR-1249-5p, hsa-miR-1827, hsa-miR-3123,
hsa-miR-4999-5p, hsa-miR-548bb-3p, hsa-miR-6732-5p, hsa-miR-629-5p, hsa-miR-24-3p, hsa-miR-16-1-3p, hsa-miR-6785-5p, hsa-miR-6814-5p, hsa-miR-5088-3p, hsa-miR-2467-3p, hsa-miR-642b-5p, hsa-miR-582-5p, hsa-miR-7156-3p, hsa-miR-4677-5p, hsa-miR-34a-5p, hsa-miR-6740-5p, hsa-miR-6780a-5p, hsa-miR-4712-3p, hsa-miR-892c-5p, hsa-miR-520g-3p, hsa-miR-3144-5p, hsa-miR-629-3p, hsa-miR-548az-5p, hsa-miR-3115, hsa-miR-1197,
hsa-miR-331-3p, hsa-miR-3148, hsa-miR-4657, hsa-miR-4329, hsa-miR-520b-3p, hsa-miR-1185-5p, hsa-miR-889-5p, hsa-miR-218-5p, hsa-miR-548x-3p, hsa-miR-342-5p, hsa-miR-6860, hsa-miR-122b-5p, hsa-miR-519a-5p, hsa-miR-548ap-3p, hsa-miR-132-3p, hsa-miR-4440, hsa-miR-891b, hsa-miR-548n, hsa-miR-520a-5p, hsa-miR-5571-5p, hsa-miR-1-5p, hsa-miR-548e-3p, hsa-miR-149-3p, hsa-miR-3169, hsa-miR-6127,
hsa-miR-103b, hsa-miR-4310, hsa-miR-6893-3p, hsa-miR-4316, hsa-miR-491-3p, hsa-miR-455-5p, hsa-miR-8062, hsa-miR-320d, hsa-miR-6511a-3p, hsa-miR-450b-3p, hsa-miR-7703, hsa-miR-545-3p, hsa-miR-144-3p, hsa-miR-520c-3p, hsa-miR-3663-3p, hsa-miR-106a-3p, hsa-let-7c-3p, hsa-miR-448, hsa-miR-3940-5p, hsa-miR-5004-3p, hsa-miR-302b-5p, hsa-miR-4433b-3p, hsa-miR-664a-3p, hsa-miR-4481, hsa-miR-329-3p,
hsa-miR-6810-3p, hsa-miR-6826-3p, hsa-miR-4678, hsa-miR-3929, hsa-miR-3915, hsa-miR-148a-5p, hsa-miR-4680-3p, hsa-miR-548f-3p, hsa-miR-1343-5p, hsa-miR-660-3p, hsa-miR-4779, hsa-miR-301b-5p
